Organism: Homo sapiens
Source: Gene Ontology annotations
Aspect: molecular function
Evidence codes: IDA direct assay; IEA electronic annotation; IMP mutant phenotype

Genes annotated directly (5):
- ACKR3: enables, IMP PMID:22300987; IMP PMID:31211835; IEA
- ACKR5: enables, IDA PMID:37554323; IEA
- CXCR3: enables, IDA PMID:12782716
- CXCR6: enables, IEA
- HMGB1 (high mobility group box 1): enables, IDA PMID:22370717

Further genes annotated to more specific terms (3):
CXCR1, A2M, CXCR2

GO term: C-X-C chemokine binding
Binding to a C-X-C chemokine; C-X-C chemokines have a single amino acid between the first two cysteines of the characteristic four cysteine motif.
Identifier: GO:0019958
Parent terms: is a chemokine binding
Child terms with annotated genes: interleukin-8 binding (3)
